Organism: Homo sapiens
Source: Harmonizome dataset GO Molecular Function Annotations 2025
Set type: molecular function
Association: gene-molecular function associations from curated gene annotations
Measurement: association by literature curation

Genes (59):
ACOX1, ADAM17, ADRB1, ARHGAP29, ARHGEF16, ATP2B4, CADM1, CCDC88C, CFTR, CLCN3, CLDN16, CRIM1, CRIPT, CXADR, CXXC4, DHDDS, DOCK4, ERC1, F11R, FZD1, FZD2, FZD4, FZD7, FZD8, FZD9,
GNG12, GNG5, GRIA1, GRID2, GRM7, KCNJ4, KIDINS220, KIF14, LLGL1, LLGL2, MAP2K2, MUC17, NHERF1, NLGN1, NSF, PDZK1, PLEKHA1, PRKN, PSEN1, PTEN, RAPGEF2, SDC2, SLC22A12, SLC22A4, SLC22A5,
SLC26A6, SLC9A3, SNTG2, SRR, SSTR2, TBC1D10A, TGFBR3, TMEM88, USHBP1

Set: PDZ domain binding
Interacting selectively and non-covalently with a PDZ domain of a protein, a domain found in diverse signaling proteins. (Gene Ontology, GO_0030165)
Link: http://amigo.geneontology.org/amigo/term/GO:0030165
